microRNA set: cellular response to insulin-like growth factor stimulus
Species: Homo sapiens
Database: miEAA, miRPathDB GO Biological process mature

microRNAs (21):
hsa-miR-106a-5p, hsa-miR-106b-3p, hsa-miR-10b-5p, hsa-miR-130a-3p, hsa-miR-133a-3p, hsa-miR-144-3p, hsa-miR-146a-5p, hsa-miR-152-3p, hsa-miR-17-5p, hsa-miR-182-5p, hsa-miR-205-5p, hsa-miR-20b-5p, hsa-miR-22-3p, hsa-miR-29a-3p, hsa-miR-29b-3p, hsa-miR-29c-3p, hsa-miR-33b-5p, hsa-miR-376a-5p, hsa-miR-486-5p, hsa-miR-582-5p, hsa-miR-93-5p
